Organism: Danio rerio
Source: FishEnrichr library GO Biological Process GeneRIF Predicted zscore
Set type: genes predicted for the term from their co-expression with genes already linked to it

Genes (60):
- abrab (actin binding Rho activating protein b)
- acvrl1 (activin A receptor like type 1)
- asic1a (acid sensing ion channel subunit 1a)
- avpr1ab (arginine vasopressin receptor 1Ab)
- ccdc80 (coiled-coil domain containing 80)
- cdh5 (cadherin 5)
- clcn2b (chloride voltage-gated channel 2b)
- csrp1a (cysteine and glycine rich protein 1a)
- dll4 (delta like canonical Notch ligand 4)
- draxina (dorsal inhibitory axon guidance protein a)
- egfl7 (EGF like domain multiple 7)
- egfra (epidermal growth factor receptor a (erythroblastic leukemia viral (v-erb-b) oncogene homolog, avian))
- egr1 (early growth response 1)
- eng (endoglin)
- epas1b (endothelial PAS domain protein 1b)
- fosab (Fos proto-oncogene, AP-1 transcription factor subunit b)
- fosl2 (FOS like 2, AP-1 transcription factor subunit)
- gna12a (G protein subunit alpha 12a)
- heg1 (heart development protein with EGF like domains 1)
- hspg2 (heparan sulfate proteoglycan 2)
- igf2b (insulin like growth factor 2b)
- il4r.1 (interleukin 4 receptor, tandem duplicate 1)
- il6st (interleukin 6 cytokine family signal transduce)
- jag1b (jagged canonical Notch ligand 1b)
- jdp2b (Jun dimerization protein 2b)
- kank3 (KN motif and ankyrin repeat domains 3)
- kdr (kinase insert domain receptor (a type III receptor tyrosine kinase))
- kdrl (kinase insert domain receptor like)
- klf6a (KLF transcription factor 6a)
- ldb2a (LIM domain binding 2a)
- macf1a (microtubule actin crosslinking factor 1a)
- mef2cb (myocyte enhancer factor 2cb)
- mtf1 (metal-regulatory transcription factor 1)
- mthfd1a (methylenetetrahydrofolate dehydrogenase (NADP+ dependent) 1a, methenyltetrahydrofolate cyclohydrolase, formyltetrahydrofolate synthetase)
- mul2 (mitochondrial E3 ubiquitin protein ligase 2)
- notch1b (notch receptor 1b)
- nr5a1a (nuclear receptor subfamily 5, group A, member 1a)
- opn4.1 (opsin 4.1)
- pcdh15a (protocadherin-related 15a)
- pdgfrb (platelet-derived growth factor receptor, beta polypeptide)
- pdlim5a (PDZ and LIM domain 5a)
- quob (quattro b)
- rab6a (RAB6A, member RAS oncogene family)
- rhoua (ras homolog family member Ua)
- robo4 (roundabout, axon guidance receptor, homolog 4 (Drosophila))
- scube1 (signal peptide, CUB domain, EGF-like 1)
- smad3a (SMAD family member 3a)
- socs3a (suppressor of cytokine signaling 3a)
- spred2b (sprouty related EVH1 domain containing 2b)
- spry4 (sprouty homolog 4 (Drosophila))
- srgap2 (SLIT-ROBO Rho GTPase activating protein 2)
- tcf21 (transcription factor 21)
- tgfb1a (transforming growth factor, beta 1a)
- tie1 (tyrosine kinase with immunoglobulin-like and EGF-like domains 1)
- tll1 (tolloid-like 1)
- tnfrsf1a (tumor necrosis factor receptor superfamily, member 1a)
- twsg1a (twisted gastrulation BMP signaling modulator 1a)
- vegfd (vascular endothelial growth factor D)
- vps39 (VPS39 subunit of HOPS complex)
- zdhhc16a (zDHHC palmitoyltransferase 16a)

Gene set: negative regulation of developmental growth (GO:0048640)
